# winged

Organism: Homo sapiens
Source: Harmonizome dataset GeneRIF Biological Term Annotations
Set type: biological term
Association: gene-biological term associations from literature-supported statements describing functions of genes
Measurement: association by literature curation

Genes (8):
- POLD3 (DNA polymerase delta 3, accessory subunit)
- MUS81 (MUS81 structure-specific endonuclease subunit)
- CHMP6 (charged multivesicular body protein 6)
- RFX7 (regulatory factor X7)
- TBX1 (T-box transcription factor 1)
- FOXP1 (forkhead box P1)
- RFX6 (regulatory factor X6)
- VPS25 (vacuolar protein sorting 25 homolog)
